Organism: Homo sapiens
Source: Enrichr library ARCHS4 TFs Coexp
Set type: genes whose expression correlates most with the named gene across public RNA-seq samples
Resource: http://amp.pharm.mssm.edu/archs4

Genes (299):
ABL1, ACADVL, ACO2, ACTA1, ACTN2, ACTN4, ADPRHL1, ADSS1, AGPAT3, AKT1, AKT1S1, ALPK3, AMPD1, ANKRD23, ANKRD52, APH1A, APOBEC2, APP, ARHGAP35, ART1, ASB10, ASB2, ATN1, ATP1A1, ATP2A1,
ATRN, ATXN7L3, BAG6, BCAR1, BIN1, BLTP2, BTBD1, C10orf71, CA3, CACNA1S, CACNG1, CAND2, CAPN3, CAPNS1, CARM1, CASQ1, CD151, CDC42BPB, CENPB, CHMP4B, CHPF, CKM, CKMT2, CLIC5, CLPTM1,
CLSTN1, CLUH, CMYA5, CNOT12, COQ8A, CORO6, COX6A2, COX7A1, CRTAP, CSRP3, CTDNEP1, CUEDC1, DAB2IP, DAG1, DCAF6, DES, DHRS7C, DLST, DMPK, DNAJB2, DNASE1L1, DUSP13B, DUSP29, DVL1, DVL3,
DYNLL2, EEF1A2, EIF4G1, ENO3, ERF, ERGIC1, ESRRA, FAM168B, FBP2, FBXO40, FHL1, FHL3, FITM1, FLII, FLNC, FXYD1, FYCO1, GALNT2, GANAB, GBF1, GCN1, GNB1, GPC1, GPD1L, GTF3C1,
GYS1, HDGF, HDLBP, HHATL, HJV, HNRNPUL2, HNRNPUL2-BSCL2, HRC, HSPB6, HSPB7, HSPB8, HYOU1, ILRUN, INF2, INPPL1, INTS1, IRS1, ITGA7, ITGB5, JPH2, KCNJ12, KDM5C, KIF13A, KIF1C, KLHL38,
KLHL41, LAMB2, LAMC1, LAMP1, LDB3, LDHD, LMOD2, LRRC14B, LRRC20, LRRC39, LZTS2, MACROD1, MAP4, MAP7D1, MAST2, MB, MFN2, MGAT4B, MINK1, MLEC, MOGS, MPRIP, MYADML2, MYBPC1, MYBPC2,
MYF6, MYH2, MYH7, MYL2, MYL3, MYLK2, MYO18A, MYO18B, MYO1C, MYOM1, MYOM2, MYOT, MYOZ1, MYOZ2, MYPN, NACC1, NCOR2, NDST1, NELFB, NFIC, NOMO1, NOMO2, NOP9, NRAP, NT5C1A,
NUCB1, OBSCN, OGDH, P4HB, PACSIN3, PDLIM3, PEBP4, PERM1, PFKFB1, PFKM, PGAM2, PGM1, PHKA1, PKM, PLEKHM2, PLPP7, PLXNA1, PLXNB2, PPDPFL, PPP1R3C, PRKACA, PRKAG3, PRKCSH, PROB1, PRRC2A,
PSMD3, PTP4A3, PTPA, PTPN23, PYGM, RAB5B, RABL6, RAD23B, RBM24, RPL3L, RPL7P3, RRBP1, RYR1, S100A1, SAMD4A, SCAF1, SCN4A, SCRIB, SDF4, SEC16A, SEC61A1, SELENON, SEMA6C, SENP3, SGCA,
SH3BP5L, SH3PXD2A, SHISA4, SLC20A2, SLC39A7, SLC41A1, SLC4A2, SLN, SMCO1, SMG5, SMPX, SMTN, SMTNL1, SMTNL2, SMYD1, SNTA1, SPEG, SREBF2, SRL, STAC3, STBD1, STK25, STYXL2, SUPT6H, SVIL,
SYNM, SYNPO, SYPL2, SZRD1, TAOK2, TBC1D9B, TCAP, TCEA3, TEF, TIMP2, TMEM184B, TMEM38A, TMEM52, TMEM63B, TMOD4, TNNC1, TNNC2, TNNI2, TNNT1, TNNT3, TOM1L2, TPM2, TRAF7, TRDN, TRIM54,
TRIM63, TRIP10, TSPAN9, TXLNB, U2AF2, UBE3C, UBFD1, UCP3, UNC45B, UPF1, USP13, USP19, USP5, VGLL2, XIRP1, YAP1, YBX3, YKT6, ZBTB47, ZC3H7B, ZDHHC5, ZFAND3, ZNF664, ZNF768

Gene list: NFE2L1 human tf ARCHS4 coexpression
